CALYCOSIN
Homo sapiens, Probes & Drugs

Targets (7):
- MAPT (microtubule associated protein tau): biochemical pActivity 4.55
- RAB9A (RAB9A, member RAS oncogene family): biochemical pActivity 5.25
- NPC1 (NPC intracellular cholesterol transporter 1): biochemical pActivity 5.25
- POLB (DNA polymerase beta): biochemical pActivity 4.6
- DYRK1A (dual specificity tyrosine phosphorylation regulated kinase 1A): biochemical pActivity 4.79
- HMGB1 (high mobility group box 1): biochemical pActivity 6.92
- KDM4E (lysine demethylase 4E): biochemical pActivity 4.45
